Organism: Rattus norvegicus
Source: Gene Ontology annotations
Aspect: biological process
Evidence codes: ISO sequence orthology

Genes annotated directly (2):
- Rock2 (Rho-associated coiled-coil containing protein kinase 2): involved in, ISO
- Rock1 (Rho-associated coiled-coil containing protein kinase 1): involved in, ISO

Further genes annotated to more specific terms (2):
- Ppp3ca (protein phosphatase 3 catalytic subunit alpha)
- Prkca (protein kinase C, alpha)

GO term: regulation of angiotensin-activated signaling pathway
Any process that modulates the frequency, rate or extent of the angiotensin-activated signaling pathway.
Identifier: GO:0110061
Parent terms: is a regulation of G protein-coupled receptor signaling pathway
Regulates: regulates angiotensin-activated signaling pathway
Child terms with annotated genes: negative regulation of angiotensin-activated signaling pathway (1); positive regulation of angiotensin-activated signaling pathway (1)
